Life stage: dauer larva Ce
Species: Caenorhabditis elegans
Database: WormBase development annotations
Description: A third stage larva specialized for dispersal and long term survival.
Identifier: WBls:0000032
Parent terms: is a occurrent; is a C. elegans life stage occurring during larval stage; part of larva Ce

Genes expressed at this stage (88):
- hlh-25 (Helix-loop-helix protein 25): WBPaper00048624
- daf-12 (Nuclear hormone receptor HR3;Nuclear hormone receptor family member daf-12): WBPaper00004422
- cut-1 (Cuticlin-1): WBPaper00001456; WBPaper00025242; WBPaper00003242
- daf-42 (Mucin-5AC;Prion-like-(Q/N-rich)-domain-bearing protein;Proline-rich protein 36-like): WBPaper00065378
- kpc-1 (Furin-like protease kpc-1): WBPaper00044031
- tps-1 (Alpha,alpha-trehalose-phosphate synthase): WBPaper00048468
- apl-1 (Amyloid-beta-like protein): WBPaper00000873
- hpx-2 (Heme peroxidase 2 light chain): WBPaper00056090
- bca-1 (Beta carbonic anhydrase 1): WBPaper00035283
- sod-3 (Superoxide dismutase): WBPaper00032404
- strm-1 (Sterol 4-C-methyltransferase strm-1): WBPaper00034639
- cht-1 (putative endochitinase): WBPaper00005166
- mir-234 (ncRNA): WBPaper00005825
- din-1 (Daf-12-interacting protein 1): WBPaper00024451
- vglu-2 (Major facilitator superfamily (MFS) profile domain-containing protein): WBPaper00058928
- str-3 (Serpentine receptor class r-10): WBPaper00004878
- rol-6 (Cuticle collagen rol-6): WBPaper00001951
- apx-1 (Anterior pharynx in excess protein 1;Delta-like protein;EGF-like domain-containing protein): WBPaper00041930
- mdh-2 (Malate dehydrogenase, mitochondrial): WBPaper00049478
- ins-18 (INSulin related): WBPaper00041178; WBPaper00053546
- mir-247 (ncRNA): WBPaper00005825
- bca-2 (Carbonic anhydrase): WBPaper00035283
- daf-9 (3-ketosteroid oxygenase;Cytochrome P450): WBPaper00005054; WBPaper00005086
- daf-4 (Cell surface receptor daf-4;Serine/threonine-protein kinase receptor;receptor protein serine/threonine kinase): WBPaper00024510
- ifa-4 (Intermediate filament protein ifa-4): WBPaper00006137; WBPaper00054672
- mdh-1 (Malate dehydrogenase, cytoplasmic): WBPaper00049478
- cyn-16 (Spliceosome-associated protein CWC27 homolog): WBPaper00005232
- mif-2 (MIF-like protein mif-2): WBPaper00005003
- let-721 (Electron transfer flavoprotein-ubiquinone oxidoreductase, mitochondrial): WBPaper00035219
- tyms-1 (Thymidylate synthase): WBPaper00026791; WBPaper00040804
- col-36 (Cuticle collagen 36): WBPaper00001905
- ubq-2 (Ubiquitin): WBPaper00002284
- sqt-1 (Cuticle collagen sqt-1): WBPaper00001951
- col-19 (Cuticle collagen 19): WBPaper00000748; WBPaper00005747
- daf-36 (Cholesterol 7-desaturase): WBPaper00027186
- pck-2 (Phosphoenolpyruvate carboxykinase): WBPaper00049478
- ins-6 (putative insulin-like peptide beta-type 5): WBPaper00038179
- calu-1 (EF-hand domain-containing protein;Reticulocalbin-3): WBPaper00065201
- kin-29 (Serine/threonine-protein kinase kin-29): WBPaper00005098
- dcs-1 (5'-(N(7)-methyl 5'-triphosphoguanosine)-;m7GpppX diphosphatase): WBPaper00006128
- npr-1 (Neuropeptide receptor npr-1): WBPaper00042560
- sta-1 (Signal transducer and activator of transcription 1): WBPaper00028315
- cpr-1 (Gut-specific cysteine proteinase): WBPaper00003671
- col-2 (Cuticle collagen 2): WBPaper00000746; WBPaper00000748
- gmap-1 (GM2 Activator Protein family member): WBPaper00064675
- lag-2 (Protein lag-2): WBPaper00031997; WBPaper00041930; WBPaper00027027
- cut-5 (Cuticlin-5): WBPaper00025242
- djr-1.1 (Glutathione-independent glyoxalase DJR-1.1): WBPaper00042333
- daf-7 (Dauer larva development regulatory growth factor daf-7): WBPaper00002600
- daf-18 (Phosphatidylinositol 3,4,5-trisphosphate 3-phosphatase and dual-specificity protein phosphatase daf-18): WBPaper00026795
- str-2 (Serpentine receptor class r-10): WBPaper00004878; WBPaper00028339
- flp-3 (TPLGTMRF-amide): WBPaper00060815
- pha-4 (Defective pharyngeal development protein 4): WBPaper00031559
- daf-16 (Forkhead box protein O): WBPaper00059039
- fre-1 (NADPH-dependent diflavin oxidoreductase 1): WBPaper00006128
- rml-3 (dTDP-4-dehydrorhamnose 3,5-epimerase): WBPaper00066191
- col-13 (Cuticle collagen 13): WBPaper00000748; WBPaper00001247; WBPaper00001274
- dma-1 (LRRCT domain-containing protein): WBPaper00060449
- stip-1 (Septin and tuftelin-interacting protein 1 homolog;Tuftelin interacting protein N-terminal domain-containing protein): WBPaper00029100
- F54D5.4 (DUF19 domain-containing protein): WBPaper00025081
- djr-1.2 (Glutathione-independent glyoxalase DJR-1.2): WBPaper00042333
- let-70 (Ubiquitin-conjugating enzyme E2 2): WBPaper00002501
- sqt-3 (Collagen triple helix repeat protein;Cuticle collagen 1): WBPaper00000746; WBPaper00000748
- ins-35 (INSulin related): WBPaper00049183
- asah-2 (putative acid ceramidase): WBPaper00005230
- zmp-2 (Matrix metalloproteinase-B): WBPaper00036427
- col-12 (Cuticle collagen 12): WBPaper00001247; WBPaper00001274
- ckb-3 (Putative choline kinase B3): WBPaper00056316
- aak-2 (5'-AMP-activated protein kinase catalytic subunit alpha-2): WBPaper00032396
- lin-31 (Protein lin-31): WBPaper00041930
- sqst-1 (ZZ-type domain-containing protein): WBPaper00054926
- mif-3 (MIF-like protein mif-3): WBPaper00005003
- daf-2 (Insulin-like receptor subunit beta;Protein kinase domain-containing protein;receptor protein-tyrosine kinase): WBPaper00059335
- col-40 (Cuticle collagen 40): WBPaper00001905
- daf-37 (G-protein coupled receptor daf-37): WBPaper00041157
- ceh-10 (Homeobox protein ceh-10): WBPaper00001346
- sod-5 (Superoxide dismutase): WBPaper00032404
- cki-1 (Cyclin-dependent kinase inhibitor 1): WBPaper00003201
- abhd-5.2 (Abhydrolase domain-containing protein abhd-5.2): WBPaper00046951
- cyp-35B1 (CYtochrome P450 family): WBPaper00038237
- ssu-1 (Sulfotransferase ssu-1): WBPaper00027189
- dex-1 (Dendrite extension defective protein 1): WBPaper00055641
- lin-12 (lin-12/Notch intracellular domain): WBPaper00041930
- mif-1 (L-dopachrome isomerase): WBPaper00005003
- mir-248 (miscRNA): WBPaper00005825
- spp-14 (Saposin B-type domain-containing protein): WBPaper00000873
- ins-23 (putative insulin-like peptide alpha-type 3): WBPaper00053546
- ver-1 (Protein ver-1): WBPaper00005430

Genes expressed at this stage: WBPaper00000748 (7):
col-17, col-3, col-14, col-15, col-11, col-10, rol-8

Genes expressed at this stage: WBPaper00031066 (12):
- glb-1 (Globin-like protein)
- glb-11 (GLoBin related)
- glb-12 (GLOBIN domain-containing protein)
- glb-18 (Globin domain-containing protein)
- glb-2 (GLOBIN domain-containing protein)
- glb-20 (GLOBIN domain-containing protein)
- glb-23 (Globin domain-containing protein)
- glb-24 (Globin domain-containing protein)
- glb-26 (Globin-like protein 26)
- glb-27 (Globin domain-containing protein)
- glb-4 (GLOBIN domain-containing protein)
- glb-8 (Globin domain-containing protein)

Genes expressed at this stage: WBPaper00037599 (6):
cah-5 cah-6 cah-2 cah-4 cah-1 cah-3

Genes expressed at this stage: WBPaper00041179 (5):
- fkb-1 (peptidylprolyl isomerase)
- fkb-3 (peptidylprolyl isomerase)
- fkb-2 (peptidylprolyl isomerase)
- fkb-5 (peptidylprolyl isomerase)
- fkb-6 (peptidylprolyl isomerase)

Genes expressed at this stage: WBPaper00056939 (4):
col-183, ets-10, F53F1.4, nhr-246
